Organism: Homo sapiens
Source: DrugCentral

Targets (13):
- CYP19A1 (cytochrome P450 family 19 subfamily A member 1): pIC50 4.49; enzyme
- F3 (coagulation factor III, tissue factor): pIC50 4.1; membrane receptor
- FAAH (fatty acid amide hydrolase): pKi 5.22; enzyme
- FABP1 (fatty acid binding protein 1): pKd 6.7; unclassified
- FABP4 (fatty acid binding protein 4): pKi 6.73; cytosolic other
- FABP5 (fatty acid binding protein 5): pKi 6.61; cytosolic other
- FFAR1 (free fatty acid receptor 1): agonist; pEC50 5.7; gpcr
- FFAR4 (free fatty acid receptor 4): agonist; pEC50 4.7; gpcr
- PPARA (peroxisome proliferator activated receptor alpha): pIC50 6.22; nuclear hormone receptor
- PPARD (peroxisome proliferator activated receptor delta): pIC50 5.28; nuclear hormone receptor
- PPARG (peroxisome proliferator activated receptor gamma): pIC50 5.39; nuclear hormone receptor
- TERT (telomerase reverse transcriptase): pIC50 5.07; enzyme
- TOP1 (DNA topoisomerase I): pIC50 4.51; enzyme

Compound: oleic acid
